digestive tract morphogenesis
Gallus gallus, Gene Ontology annotations

The process in which the anatomical structures of the digestive tract are generated and organized. The digestive tract is the anatomical structure through which food passes and is processed.

Identifier: GO:0048546
Synonyms: alimentary canal morphogenesis; digestive tube morphogenesis; gastrointestinal tract morphogenesis
Parent terms: is a tube morphogenesis; part of digestive tract development
Child terms with annotated genes: hindgut morphogenesis (1); cloaca development (1); embryonic digestive tract morphogenesis (5); ectodermal digestive tract morphogenesis (1); endodermal digestive tract morphogenesis (1)
Aspect: biological process
Evidence codes: IEA electronic annotation

Genes annotated directly: involved in, IEA (5):
AGR2 EPHB3 NPR2 SFRP5 STRA6

Further genes annotated to more specific terms (7):
A0A8V0XN14 DACT1 ID2 RBPMS2 SOX11 TCF21 WNT11
